# CLOCK (clock circadian regulator)

Organism: Homo sapiens
Source: UniBind robust binding sites
Method: ChIP-seq peaks with a well-placed motif match, within 1000 bases of a transcription start site; from most of the collection's experiments

Genes with a site, most supported first (121):
- CLCN6 (Cl-/H+ antiporter 6)
- MTHFR (methylenetetrahydrofolate reductase)
- STMN1 (stathmin 1)
- MIR3917 (microRNA 3917)
- AGO1 (argonaute RISC component 1)
- RRAGC (Ras related GTP binding C)
- RRAGC-DT (RRAGC divergent transcript)
- SLC41A1 (solute carrier family 41 member 1)
- ENSG00000286619
- ACTN2 (actinin alpha 2)
- OTUD1 (OTU deubiquitinase 1)
- AL512603.2
- ENKUR (enkurin, TRPC channel interacting protein)
- THNSL1 (threonine synthase like 1)
- HNRNPF (heterogeneous nuclear ribonucleoprotein F)
- MARCHF8 (membrane associated ring-CH-type finger 8)
- VPS26A (VPS26 retromer complex component A)
- ENSG00000271880
- ENSG00000272734
- AL136982.7
- PPP1R3C (protein phosphatase 1 regulatory subunit 3C)
- HPS5 (HPS5 biogenesis of lysosomal organelles complex 2 subunit 2)
- GTF2H1 (general transcription factor IIH subunit 1)
- CRY2 (cryptochrome circadian regulator 2)
- MTCH2 (mitochondrial carrier 2)
- RAB3IL1 (RAB3A interacting protein like 1)
- ENSG00000279243
- AP000769.6
- KAT5 (lysine acetyltransferase 5)
- RAD9A (RAD9 checkpoint clamp component A)
- ALDH3B1 (aldehyde dehydrogenase 3 family member B1)
- BHLHE41 (basic helix-loop-helix family member e41)
- CDK4 (cyclin dependent kinase 4)
- ERP29 (endoplasmic reticulum protein 29)
- TMEM116 (transmembrane protein 116)
- GTF3A (general transcription factor IIIA)
- KPNA3 (karyopherin subunit alpha 3)
- AL136301.1
- LAMP1 (lysosome associated membrane protein 1)
- HIF1A (hypoxia inducible factor 1 subunit alpha)
- ENSG00000258777
- CLN6 (CLN6 transmembrane ER protein)
- ENSG00000260007
- CPLX3 (complexin 3)
- CPEB1 (cytoplasmic polyadenylation element binding protein 1)
- CPEB1-AS1 (CPEB1 antisense RNA 1)
- CLCN7 (Cl-/H+ antiporter 7)
- IFT38 (intraflagellar transport 38)
- SNN (stannin)
- PDP2 (pyruvate dehydrogenase phosphatase catalytic subunit 2)
- ENSG00000260156
- CAMKK1 (calcium/calmodulin dependent protein kinase kinase 1)
- PER1 (period circadian regulator 1)
- THRA (thyroid hormone receptor alpha)
- NR1D1 (nuclear receptor subfamily 1 group D member 1)
- G6PC3 (glucose-6-phosphatase catalytic subunit 3)
- WBP2 (WW domain binding protein 2)
- USP36 (ubiquitin specific peptidase 36)
- ANKRD12 (ankyrin repeat domain 12)
- NDUFV2-AS1 (NDUFV2 antisense RNA 1)
- BCL2 (BCL2 apoptosis regulator)
- TLE6 (TLE family member 6, subcortical maternal complex member)
- ILF3 (interleukin enhancer binding factor 3)
- ILF3-DT (ILF3 divergent transcript)
- EGLN2 (egl-9 family hypoxia inducible factor 2)
- TRAPPC6A (trafficking protein particle complex subunit 6A)
- BLOC1S3 (biogenesis of lysosomal organelles complex 1 subunit 3)
- DBP (D-box binding PAR bZIP transcription factor)
- KLF11 (KLF transcription factor 11)
- YPEL5 (yippee like 5)
- TMEM185B (transmembrane protein 185B)
- FAM117B (family with sequence similarity 117 member B)
- NUCLEOLIN (nucleolin multifunctional protein)
- ANKMY1 (ankyrin repeat and MYND domain containing 1)
- DUSP28 (dual specificity phosphatase 28)
- ENSG00000274949
- DHX35 (DEAH-box helicase 35)
- ENSG00000261431
- AL023803.3
- CECR2 (CECR2 histone acetyl-lysine reader)
- PRODHLP (proline dehydrogenase like, pseudogene)
- FOXRED2 (FAD dependent oxidoreductase domain containing 2)
- TEF (TEF transcription factor, PAR bZIP family member)
- CSDC2 (cold shock domain containing C2)
- LOC105373044 (uncharacterized LOC105373044)
- LOC124906209 (uncharacterized LOC124906209)
- NR1D2 (nuclear receptor subfamily 1 group D member 2)
- NKIRAS1 (NFKB inhibitor interacting Ras like 1)
- DUSP7 (dual specificity phosphatase 7)
- SLC35A5 (solute carrier family 35 member A5)
- ATG3 (autophagy related 3)
- COMMD8 (COMM domain containing 8)
- LOC107986277 (uncharacterized LOC107986277)
- PAICS (phosphoribosylaminoimidazole carboxylase and phosphoribosylaminoimidazolesuccinocarboxamide synthase)
- PPAT (phosphoribosyl pyrophosphate amidotransferase)
- LIN54 (lin-54 DREAM MuvB core complex component)
- HPSE (heparanase)
- HERC3 (HECT and RLD domain containing E3 ubiquitin protein ligase 3)
- FNIP1 (folliculin interacting protein 1)
- ENSG00000273217
- ENSG00000279584
- GNPDA1 (glucosamine-6-phosphate deaminase 1)
- RASGEF1C (RasGEF domain family member 1C)
- HSF2 (heat shock transcription factor 2)
- DCPH1 (damage control phosphatase 1)
- RMND1 (required for meiotic nuclear division 1 homolog)
- QKI (QKI, KH domain containing RNA binding)
- ENSG00000270419
- GPR146 (G protein-coupled receptor 146)
- LFNG (LFNG O-fucosylpeptide 3-beta-N-acetylglucosaminyltransferase)
- AC072054.1
- ZNRF2 (zinc and ring finger 2)
- HSPB1 (heat shock protein family B (small) member 1)
- LINC-PINT (long independently transcribed non-coding RNA, p53 induced transcript)
- ATP6V1B2 (ATPase H+ transporting V1 subunit B2)
- RDH10-AS1 (RDH10 antisense RNA 1)
- KLF10 (KLF transcription factor 10)
- MIRLET7A1HG (miRlet-7a-1/let-7f-1/let-7d cluster host gene)
- NR6A1 (nuclear receptor subfamily 6 group A member 1)
- RALGDS (ral guanine nucleotide dissociation stimulator)
- RRAGB (Ras related GTP binding B)
